Gene set: Positive Regulation of Biosynthetic Process (GO:0009891)
Species: Homo sapiens
Database: Enrichr library GO Biological Process 2026
Set type: genes annotated to a Gene Ontology biological process
Resource: http://www.geneontology.org/

Genes (91):
- ADGRB1 (adhesion G protein-coupled receptor B1)
- AGXT2 (alanine--glyoxylate aminotransferase 2)
- AKT1 (AKT serine/threonine kinase 1)
- AMELX (amelogenin X-linked)
- APOE (apolipoprotein E)
- APP (amyloid beta precursor protein)
- ARNT (aryl hydrocarbon receptor nuclear translocator)
- ARPP19 (cAMP regulated phosphoprotein 19)
- ASL (argininosuccinate lyase)
- ASS1 (argininosuccinate synthase 1)
- BMP4 (bone morphogenetic protein 4)
- CD36 (CD36 molecule (CD36 blood group))
- CLEC7A (C-type lectin domain containing 7A)
- CLU (clusterin)
- CREB1 (cAMP responsive element binding protein 1)
- CREB3L1 (cAMP responsive element binding protein 3 like 1)
- CREBL2 (cAMP responsive element binding protein like 2)
- CTDSPL2 (CTD small phosphatase like 2)
- CYBA (cytochrome b-245 alpha chain)
- DDAH1 (dimethylarginine dimethylaminohydrolase 1)
- DDAH2 (DDAH family member 2, ADMA-independent)
- DDB1 (damage specific DNA binding protein 1)
- EDN1 (endothelin 1)
- EGR1 (early growth response 1)
- ESR1 (estrogen receptor 1)
- F2 (coagulation factor II, thrombin)
- F2R (coagulation factor II thrombin receptor)
- FAS (Fas cell surface death receptor)
- FOXO1 (forkhead box O1)
- GCG (glucagon)
- GRIN1 (glutamate ionotropic receptor NMDA type subunit 1)
- HBB (hemoglobin subunit beta)
- HIF1A (hypoxia inducible factor 1 subunit alpha)
- HSD17B13 (hydroxysteroid 17-beta dehydrogenase 13)
- HSP90AA1 (heat shock protein 90 alpha family class A member 1)
- HSP90AB1 (heat shock protein 90 alpha family class B member 1)
- HTR2A (5-hydroxytryptamine receptor 2A)
- HTR2B (5-hydroxytryptamine receptor 2B)
- HTR2C (5-hydroxytryptamine receptor 2C)
- IFNG (interferon gamma)
- IL1B (interleukin 1 beta)
- INS (insulin)
- INSR (insulin receptor)
- KLF2 (KLF transcription factor 2)
- KLF4 (KLF transcription factor 4)
- LARP6 (La ribonucleoprotein 6, translational regulator)
- MLST8 (MTOR associated protein MLST8)
- MLXIPL (MLX interacting protein like)
- MTOR (mechanistic target of rapamycin kinase)
- MTPN (myotrophin)
- NFATC3 (nuclear factor of activated T cells 3)
- NNMT (nicotinamide N-methyltransferase)
- NR1H3 (nuclear receptor subfamily 1 group H member 3)
- P2RX4 (purinergic receptor P2X 4)
- PAOX (polyamine oxidase)
- PARK7 (Parkinsonism associated deglycase)
- PCK1 (phosphoenolpyruvate carboxykinase 1)
- PIK3CB (phosphatidylinositol-4,5-bisphosphate 3-kinase catalytic subunit beta)
- PKD2 (polycystin 2, transient receptor potential cation channel)
- PLCG2 (phospholipase C gamma 2)
- PPARA (peroxisome proliferator activated receptor alpha)
- PPARGC1A (PPARG coactivator 1 alpha)
- PPTC7 (protein phosphatase targeting COQ7)
- PRDX5 (peroxiredoxin 5)
- PRKAG1 (protein kinase AMP-activated non-catalytic subunit gamma 1)
- PRKAG2 (protein kinase AMP-activated non-catalytic subunit gamma 2)
- PRKAG3 (protein kinase AMP-activated non-catalytic subunit gamma 3)
- PTGS2 (prostaglandin-endoperoxide synthase 2)
- PTPN2 (protein tyrosine phosphatase non-receptor type 2)
- RAB27A (RAB27A, member RAS oncogene family)
- RGCC (regulator of cell cycle)
- RPTOR (regulatory associated protein of MTOR complex 1)
- RUNX1 (RUNX family transcription factor 1)
- SCX (scleraxis bHLH transcription factor)
- SERPINF2 (serpin family F member 2)
- SIRT1 (sirtuin 1)
- SIRT4 (sirtuin 4)
- SIRT7 (sirtuin 7)
- SLC5A3 (solute carrier family 5 member 3)
- SMAD3 (SMAD family member 3)
- SORBS1 (sorbin and SH3 domain containing 1)
- SP1 (Sp1 transcription factor)
- SUCO (SUN domain containing ossification factor)
- TGFB1 (transforming growth factor beta 1)
- TGFB3 (transforming growth factor beta 3)
- TLR4 (toll like receptor 4)
- TLR6 (toll like receptor 6)
- TNF (tumor necrosis factor)
- VIM (vimentin)
- WNT4 (Wnt family member 4)
- ZBTB20 (zinc finger and BTB domain containing 20)
